Organism: Dictyostelium discoideum
Source: Gene Ontology annotations
Aspect: molecular function
Evidence codes: IEA electronic annotation

Genes annotated directly (1):
- dus4l: enables, IEA

GO term: tRNA-dihydrouridine20b synthase activity
Catalysis of the reaction: a 5,6-dihydrouracil20b in tRNA + NAD(P) = H+ + a uracil20b in tRNA + NAD(P)H.
Identifier: GO:0102267
Parent terms: is a tRNA dihydrouridine synthase activity
